Organism: Homo sapiens
Source: ChEA3, ENCODE ChIP-seq library
Content: genes bound by the factor in one ENCODE ChIP-seq experiment

Putative targets (1356):
SPAG8, RPAP1, STK11IP, CDK11A, CTU2, EIF5B, ZNF205, UBXN4, KBTBD6, RPS6KB2, LINC00473, DNAJC18, RPL24, MDP1, SNW1, SMARCAL1, ZNF284, DCP1A, DGUOK, ERI2, ZFR, POGZ, MOGS, UBXN6, STK16,
WDR24, NUP205, MYBBP1A, TIMM10, ANGEL1, SEC14L1, CASC3, TXNL1, MAK16, ZNF517, SNHG7, ADCK1, TKFC, RPL13, ZNF530, METTL25B, POR, ALKBH2, ZNF552, KARS1, GTF2H1, GLI4, SNIP1, RUVBL1, ALG2,
TUT1, SNRNP27, DNTTIP2, CCDC25, NUDT21, SDAD1, TXNDC17, TMEM59, DMTF1, TTC31, TCHP, PGAP3, CHERP, POC1B-GALNT4, SYNJ2BP, SNHG20, MINDY1, ATF6, ATPAF2, COQ4, NGDN, PILRB, RPL23A, NOM1, SURF6,
SUPT4H1, JAGN1, ZNF573, DHX8, DCTN6, ABT1, TRMT1, ITGB1BP1, SASS6, ZNF202, UTP14A, MARCHF8, PFN1, SRFBP1, COA4, EIF2S2, DDX47, GBA1, USP30, ATG14, RHOT2, ABCC5, POP5, NOC4L, CHMP1B,
PTDSS2, RIF1, BFAR, PPP2R3B, ALG10B, PRKAB1, TNPO2, NDUFS3, ZNHIT3, ENTR1, DYNLT2, MIR3124, RPS25, TOR1AIP2, MED9, ZNF594, RPL10A, CHM, THYN1, MRPL50, SIRT6, ZNF622, RSL1D1, SLC38A7, PIGC,
FBF1, GOLGA4, C2CD5, PSMA2, TMEM101, EME2, TNFAIP1, UTP20, TOR1B, RPL4, CCDC77, CWC15, ETF1, CSNK2A1, FANCG, IPO11, EDEM2, NDUFB10, EMC3, DCTN5, RAB29, DUS1L, PPM1G, TMUB1, CLNS1A,
ATR, NIFK, EMC4, KCTD21, ZNF585B, RNF166, CCDC150, GIT2, DNAJB9, MRPL39, KPNA1, CDC26, SUCLG1, EHD3, NOP53, FIG4, NQO1, ARPC1A, LETM1, CENPL, MRM3, ATF7, GDAP1, SOX13, UTP6,
ZNF629, NR1H2, PTPN23, ZNF354A, NR1D1, TMEM102, FAHD1, LEMD2, FRG1, CDK9, TVP23B, VMA12, ZNF420, GPATCH3, SSR3, PSMD8, BABAM2, NUFIP2, RAD51B, SRRD, NDUFAF1, LLPH, CDK7, GNPTG, KIAA0825,
NME1-NME2, MRPS26, ZNF551, EDC4, ZBTB43, EIF3E, DARS2, SKP2, AMD1, NEK11, SSBP1, SNHG11, SCO1, NOL12, NOP56, COMMD2, ZNF16, NSUN5, KANSL2, ZNF692, HARS2, PRPF18, BLOC1S2, ZNF251, TPGS1,
NUCB1, SHF, TRIM65, PRR14L, APEX1, ZNF277, DIDO1, ALG3, MED23, ZFYVE1, PUF60, FAM185A, LZTFL1, TOMM7, TTC4, CDK11B, NICN1, SLC5A6, TMED9, RCE1, NAA20, ZNF234, ZNF23, ACLY, TMED2,
ZNF133, NUP155, RCHY1, MCM8, ZBTB17, MRPS14, CTNS, RABGGTB, MARCHF7, RAB7A, DYNLL1, ZNF614, LSM3, ZNF317, ADAT1, BRCA1, ARF3, ATP5MF-PTCD1, KIF20A, RPL34, HSD17B4, CIRSR, COPS2, ATP5MK, MRPL40,
PRIM1, FASTKD4, SPC25, MINDY3, EXOC6B, THUMPD1, HSPE1-MOB4, LARS2, TAMM41, RPPH1, PIGM, DRG2, QRSL1, NFXL1, PIGG, NUDCD1, URB2, AFG1L, SLC25A44, ZC3H6, BOD1L1, VTRNA1-1, NOL8, UROD, HSPA4,
ACP6, TRMT61B, DAGLB, NDUFA10, NAT10, LCMT1, LTO1, POLR1H, GLT8D1, TMEM179B, SKIC3, EIF3D, NAGPA, UBA52, RAD52, ARFIP2, CDC27, UCHL5, ZNF549, AKIRIN2, KRTCAP2, PAFAH1B1, NUDT9, RETSAT, INTS12,
MDH2, HAUS1, DDX19A, EIF5A, ADSL, MIR4754, SDHD, DPAGT1, CDKL3, LARS1, METAP2, CRADD, TBC1D19, TMEM69, CHD8, TOR1A, COPS4, EIF3M, NME1, ACBD3, OPA1, SLC35E3, RPS23, ZFC3H1, METTL3,
ZC3H3, CBR4, ZNF408, FBXW11, PRKAG1, GTF2A2, LYSMD1, MANBAL, ZNF767P, DYNC2I2, GATAD1, UBE2H, EIF3K, GTPBP8, MIR3928, RNU11, NEK9, ISG20, ZNF749, ODF2, MTR, VPS72, FKBP1A, DPH2, DCAKD,
POLR3D, PIH1D1, DDX46, DPM3, NDUFB7, KDM8, EXOSC4, TIMM8B, NR2C1, PRPF19, ZNF112, SYNJ2BP-COX16, GNPAT, WDR43, SLC38A10, BTF3, ZNF37BP, SNX3, TYW1, RPTOR, VPS50, NLE1, SIRT4, PEX26, ZNF689,
SART1, BDH2, ZKSCAN4, VMP1, AARS2, PCYT1A, TBC1D13, ABRAXAS2, MIR4521, RACGAP1, THAP5, CCDC191, CCDC28A, AAAS, CMAS, TMEM68, TMED10, RPSA, PSMA4, THSD1P1, POLR2K, MITD1, LONP2, ATP6V1F, CWC27,
NSMCE2, NDUFB6, RNF216, DGAT1, ZNF169, PRPF31, THAP10, MAPK1IP1L, EFCAB7, POLR2C, BBS4, WDR31, RPP14, COG3, PTRH2, NGRN, GHITM, FYCO1, USPL1, TAF13, AMDHD2, FAM149B1, ZBTB6, MBTPS2, CCDC9,
PMPCA, CIAO1, TATDN1, SLC38A9, HELQ, INPP5B, TUBD1, CLCN7, SGF29, ING3, IK, RNFT2, UBE2G1, ZNF32, SNAPC3, SPATA2, UBE2Z, DZIP3, PNPO, EPRS1, PPP2R3C, BOLA1, CARS1, RNF10, KANSL3,
SNRPA1, TTC1, LSM10, VPS25, PSMD12, SUMF2, PPCDC, CCAR2, PTPN11, SCARNA2, TSG101, GUSBP11, ZNF500, MIPEP, ADSS2, ATL3, PPP6C, HAGH, ZNF222, EXD3, CAB39, QTRT1, EXOSC9, ACAD10, MED4,
GFM1, ETFDH, DYNC2LI1, DHX38, ZNF605, POGLUT1, COX7B, DR1, LRCH4, TMEM33, MRPS25, SAT1, TBC1D23, UBE2V1, NUDCD3, EXOC7, DHX40, FASTKD5, COPS7B, CRBN, WFDC3, RPL29, PFDN5, ZW10, UBXN8,
MRPS31, ATP6V1H, UTP23, NOL10, BRK1, SDF4, SRSF3, TFIP11, ACD, ECE2, UTP3, JUNB, LRPAP1, ZNF419, PTCD1, MRPL49, E4F1, ZNF461, VIRMA, ATG16L1, RBM14, WDR59, OSBPL8, SRSF1, GPRASP3,
APTX, CDK12, LAPTM4A, EXD2, BRMS1, CHCHD3, CALCOCO2, EEF1G, GTPBP10, ZNF883, TMEM97, DNAJA1, KLHL24, HEATR5B, ZNF394, TXNDC9, SRBD1, EXOSC1, TRIP11, COASY, TMEM167B, DDX21, PMS2P3, ARMC1, TRAPPC8,
HSPE1, ZNF33A, CPEB3, MRPL55, DMAP1, ZNF624, EXOSC6, JPX, LIN37, NIT1, CEP350, RPS6, ZSCAN20, PRR14, FSCN1, TMEM106B, SMU1, BCKDK, PSMD4, KIAA0753, CAPNS1, DNTTIP1, MRPL19, LUC7L3, TCP11L1,
TUBGCP6, CSTF2, RBM28, PLEKHM3, ZNF572, VTA1, DHRS1, SCAMP3, NOP14, IFT140, DDX18, ZNF37A, XPC, MRPS18C, NDUFA2, UBXN1, CDK5, ACOX3, ZNF286A, TAF8, IGHMBP2, MTMR9, ESPL1, DDX27, KHDC4,
PDCD2L, CNIH4, POP7, RPS16, MRPL11, RIDA, UMPS, ZBTB11, ZFP1, CDC16, LGMN, METTL2B, ZNF300, KIAA1191, SYNRG, HADHB, NFS1, POMT1, TAF10, FBXO46, EIF2A, COPS5, SLC7A6OS, BUB3, UBALD1,
MRPL46, PRPSAP1, DCTN2, ZC3HC1, METTL2A, ANKRD40, SF3B5, EIF3H, TANGO6, XRCC5, TIAL1, TLN1, ENOX2, LEO1, BLOC1S1, ZCCHC4, MRPL24, EXO1, POGLUT2, TMEM39A, CCDC117, SNRPD1, TTC14, H2BC4, MAGOHB,
DYNC2I1, ZNF830, CUL4A, ERCC5, FAU, DUS2, TEX10, RPL26L1, BABAM1, WDR55, CIAPIN1, DNAJC17, RPS13, BUD13, ORC5, PRMT7, ASB3, RAF1, HADHA, GPKOW, NDUFA13, C2CD3, PCGF6, HINT3, NDUFB9,
PAK4, WRAP73, EYA3, RPS6KC1, SNHG5, RPL22, PCID2, CYB5D1, RPL26, RNASEH2A, UGGT1, STOML2, NBR1, NUP214, GRPEL2, SFT2D1, HPS4, HMGXB3, MRPL43, MIR4519, RFXANK, MPI, SAR1B, CINP, SAR1A,
FAM120AOS, ADAT3, ZNF45, KAT7, PRPF38A, SEC13, HMG20A, PEX14, TDG, FANCD2, TIMMDC1, RNF185, ATP5F1A, ATP5PO, SMUG1, PSMD9, ZNF655, COX16, ZNF780B, GPS2, BCS1L, SRRT, RNU12, COA5, PPP2CB,
MRPL44, SMARCD2, RAD50, RSRC1, PFDN2, SRSF11, U2AF1L4, ZNF324B, COG8, CNST, KDM5A, ZNF451, XTBD1, ZNF26, URM1, MRPS11, UPF2, MRPL47, MRPL30, TRIP4, RPRD1B, RNF113A, TBC1D22A, NOL7, PUS1,
UBOX5, SRRM3, PSMD10, POC1B, SNHG12, EARS2, ATF1, ZNF71, RBSN, CES2, MRPL27, ZCCHC9, TRAPPC2L, MIR3655, FKBP10, SLC25A46, CNOT7, VPS53, ZFP37, MRPL58, FBXO38, IPO13, ZNF649, TMEM214, RPL3,
MTERF4, UNC45A, IQGAP3, RBM48, HIF1AN, ACTR6, TSLIG1, BMS1P4, NECAP1, TRIM25, VPS33A, BRD8, CTU1, MTERF1, TMEM115, TMEM94, EIF3I, GATB, SPTLC1, ZNF585A, DRAP1, VTI1A, UCK1, RECQL5, RSBN1,
NDUFV1, POLD3, SAMM50, PRKN, ZNF484, TAF11, TRAP1, TYW3, PDCD10, POLRMT, GTSE1, SETMAR, MYL6B, GPATCH4, ZNF696, PSMB7, MIMS1, TERF2IP, DDX41, STYXL1, FRA10AC1, CCDC80, MRPL33, ELOC, SEC23IP,
SNHG9, SLC39A11, YBEY, GFM2, NKAPP1, NUP107, ALKBH4, TOX4, ZKSCAN1, PRAF2, AP2B1, ZCCHC8, LRRC41, BRAP, MRPL22, TMEM147, FBXW9, CPAP, GFUS, ROMO1, CUTC, NARS1, FKBP1A-SDCBP2, PSMC3, CCT6B,
RBBP9, SMC2, SWT1, FAM114A2, SPNS1, VPS33B, HUS1, ACP2, PRPF6, TRMT10B, RPIA, RPL35, INO80B, ZNF350, MRPS35, ZNF815P, CDC73, EIF6, RABL3, UBE2T, LINC01530, TGS1, NUP85, TUFM, ZNF252P,
RBM34, XRCC2, WASHC4, CANT1, ZNF776, DPH1, NUF2, ZNF17, FEM1B, POLR2J4, FCF1, PHB2, PHF13, TMEM129, MUL1, SYS1, OSGEP, PARK7, ZNF155, HACE1, PPIH, ITGB3BP, ZNF589, MRPS34, FLAD1,
ICE2, VTRNA1-2, METTL18, HIGD2B, TAF5, NUDT13, BIVM, MED18, MIS18BP1, ZNF772, USE1, FBXO28, SCRN3, FKBP15, SNAPIN, ZNF142, ELMOD3, MAPKAP1, ALKBH3, ZNF48, RPA2, SLC35A5, DNAJC9, ZSCAN32, ARL1,
DDB1, ZNF800, DDA1, SSR2, FARSA, ZNF221, YIPF2, IFT56, ZNF398, PAFAH2, SLC1A5, METTL16, ASTE1, API5, ELAC2, SLC12A6, COQ9, TRMT44, RRS1, RSRC2, COG2, CSNK1G1, NAPA, UBA2, POLK,
ERLIN2, BLCAP, THAP6, MED11, INTS5, SBDS, TBP, CIAO3, ZSCAN9, ACBD5, RPS27, AK9, ITPR1, TOR2A, POLR2A, TEFM, CLASRP, RRM1, METAP1D, TMEM209, BRIX1, DPH7, PALB2, TRIM4, LASP1,
PNPT1, NOSIP, PDIA5, ARV1, UBL7, BSCL2, BUB1B, NBAS, RBM45, SNHG15, TMPO, SLC30A6, ZNF212, OST4, PSMC3IP, TERF2, TMEM208, ECD, TMCO1, TRMT10C, GLOD4, ITCH, ZNF576, RPS4Y1, EXOC4,
SLC35A1, TRAPPC6B, RPS3, MED8, RPS26, MDM4, PKM, MIGA1, ZNF239, GTPBP4, FHIT, ZNF3, CUL2, PSMA6, SMG5, TRUB1, DIS3L2, ZNF230, MRM1, MRPL35, MRPL9, EIF2B1, SGSM3, YAE1, POLR2I,
POC1A, KIAA0586, ZNF175, GBF1, UBL5, CHCHD1, RRP15, UNC50, DCAF17, POLR2M, CC2D1A, ELP3, CYB5B, TOMM22, TBCD, TSN, PGGT1B, MGST3, NUP133, MED27, SLC35A3, PSMC5, PARL, ZNF485, LRGUK,
RPS21, PACC1, CLDND1, GRN, ZNF418, GOSR2, SLC25A19, ESF1, IST1, ZNF354B, CSRP1, GIN1, KAT2A, ZNF707, TADA3, NDUFA7, SMARCD1, WARS1, DSTYK, CUL9, COQ10A, MADD, NSL1, AREL1, NECAP2,
MAP2K6, KBTBD4, TMEM18, THADA, AKAP8, XRRA1, TBC1D8B, TRMT1L, NUBP1, ZNF331, SCAMP4, BACE1, ATP6V1G1, TMEM234, ZMAT2, UTP25, CSRNP2, ZNF684, SZT2, PMPCB, TMEM222, GOSR1, VPS37A, ZNF304, PSMD3,
SRSF9, RPL32, AATF, MACROD1, SF3A3, CCT3, MRPS2, FANCI, ZNF235, WASHC5, EIF4E2, HSBP1, ZNF285, RPL27, ATP5MF, ZNF599, POLR2B, WDR25, RPL36, PHAX, WDR18, RPS9, MRPL21, UQCRQ, MFAP3,
RARS1, NUDT5, JPT1, VTI1B, MARCHF5, GATC, NDUFA12, DNAJC11, CCNK, RPS3A, BET1, FTO, VPS41, PAFAH1B2, TFB2M, RBM5, MRPL54, APBB3, SETDB1, PDAP1, TTC32, POLR3C, SCAND2P, EIF2D, LRRC47,
SYS1-DBNDD2, GARS1, DPH3, CCDC126, FBXW2, SUPT7L, ZNF527, RNASEK, S100PBP, CHUK, PPIL2, STX18, OTUD7B, BAG5, UBA1, LHPP, DLD, E2F4, DFFA, COMMD4, NKAP, ANAPC11, DNAJC19, IDH3B, VPS4B,
KDM4C, ING4, TTF1, GSTCD, SLC37A3, CCP110, ZNF184, EIF3L, TBX6, MAP1LC3B, NCBP1, SRP68, MRPL38, METTL4, SIRT2, LAS1L, GNS, CLEC16A, MRPS21, UGP2, SIRAL1, LZTR1, INTS9, NXF1, SPEF1,
NDUFAB1, SAAL1, EME1, GALK2, UFSP2, SYVN1, USP8, DNAJC28, RAD1, FBXO22, ZNF586, AP1M1, IPO4, BIRC5, ZNF282, SSU72, KLHDC3, UEVLD, INO80B-WBP1, RND3, CTNNBL1, STRAP, SRP54, VEZT, ZNF35,
HNRNPA1L2, TBC1D15, CDK5RAP1, POP4, MED15, ZNF225, ATP6V0D1, ZNF286B, GALE, ZNF211, FRS2, CHCHD5, ZNF283, H2BC18, AAMP, GOT2, ZNF566, HEMK1, ORMDL3, ATG4A, FAM234B, TOMM5, R3HCC1, RPS7, CALR3,
TMEM161A, TAF2, ZNF417, KLHL20, CWC25, NAPB, NUP54, CDK5RAP3, USP39, DYNC1H1, SEPTIN2, NOP58, PUS3, NCSTN, RPS15, LRRC40, CDCA5, STK36, PSMD6, CCDC43, CFL1, ADAT2, MRPS10, ATAD1, TRIAP1,
MRPL20, CCT8, MMACHC, TIMM10B, ERP44, NIF3L1, MTF2, RPUSD4, CEBPZ, ZNF74, MARS1, CRTC2, CIAO2B, UBE2D1, KBTBD7, INTS1, CSPP1, MRPL3, BRF2, MIR3178, IPPK, MRPL36, CCDC121, UGDH, STAG3L4,
RNF220, SDHAF2, IFT70A, MIR3175, ARPP19, IFT20, TRMT2A, TPRKB, COIL, LINC00235, ALKBH1, ZBED8L, DVL2, KLHL28, GAS5, ZNF526, ZMPSTE24, COA3, SEC22B, DCP1B, ZNF862, RDH14, ZNF546, SNRPB2, JRK,
TACO1, GGCX, ADPRS, RBM14-RBM4, NPRL2, TMEM186

Experiment (factor, cell type, genome): ETS1 A549 HG19
